Organism: Caenorhabditis elegans
Source: WormBase anatomy annotations

Genes expressed here (11):
- unc-40 (Netrin receptor unc-40): WBPaper00044134
- tsp-21 (Tetraspanin-21): WBPaper00046810
- mcm-4 (DNA replication licensing factor mcm-4): WBPaper00037904
- mig-14 (Protein wntless homolog): WBPaper00045530
- bed-3 (Zinc finger BED domain-containing protein 3): WBPaper00053777
- sup-17 (Disintegrin and metalloproteinase domain-containing protein 10 homolog): WBPaper00050625
- cwn-1 (Protein Wnt-1): WBPaper00044058
- sem-4 (Spalt-like protein sem-4): WBPaper00051369
- tsp-12 (Tetraspanin-12): WBPaper00050625
- sem-2 (Transcription factor sem-2): WBPaper00038130
- lin-12 (lin-12/Notch intracellular domain): WBPaper00035079; WBPaper00064269

Structure: M lineage cell
A cell that is the M blast cell or is a lineal descendant of M.
Identifier: WBbt:0008439
Parent terms: is a Cell
Child terms with annotated genes: SM lineage cell (3)
